Relations of Homo sapiens MARS1 in curated interaction databases, through Pathway Commons

MARS1 interacts with AAR2 (BioGRID) [PMID 28515276]; ACAT1 (BioGRID) [PMID 22939629]; ACE2 (BioGRID) [PMID 36057605]; ACLY (BioGRID) [PMID 35831314]; ADSL (BioGRID) [PMID 35831314]; AGR2 (BioGRID) [PMID 30575818]; AHCY (BioGRID) [PMID 35831314]; AIMP1 (IntAct/BioGRID/HPRD) [PMID 12729910, 22863883, 22939629, 26344197, 28514442, 33961781 and 1 more]; AIMP2 (BioGRID/HPRD) [PMID 10913161, 12729910, 22863883, 22939629, 26344197, 31792442 and 2 more]; ANKRD55 (BioGRID) [PMID 31620119]; ANLN (BioGRID) [PMID 31586073]; AP1M1 (BioGRID) [PMID 35831314]; ARAF (BioGRID) [PMID 29777862]; ARHGAP1 (BioGRID) [PMID 35831314]; ARHGAP24 (BioGRID) [PMID 36168627]; ARMC5 (BioGRID) [PMID 35687106]; ATF2 (BIND) [PMID 15546613]; ATG13 (BioGRID) [PMID 35271311]; ATG16L1 (BioGRID) [PMID 30196744]; ATXN3 (BioGRID) [PMID 30455355]; BAP1 (BioGRID) [PMID 35446349]; BCL6 (BIND) [PMID 15531890]; BIRC3 (BioGRID) [PMID 30948266]; BRCA1 (BioGRID) [PMID 26831064]; BRD7 (BioGRID) [PMID 30940648].
MARS1 interacts with BRF2 (IntAct/BioGRID) [PMID 17353931]; CALCOCO2 (BioGRID) [PMID 33545068]; CAP1 (BioGRID) [PMID 35831314]; CAPN1 (BioGRID) [PMID 35831314]; CAPRIN1 (BioGRID) [PMID 35271311]; CAPZB (BioGRID) [PMID 35271311]; CARM1 (BioGRID) [PMID 35831314]; CASK (IntAct/BioGRID) [PMID 21988832]; CCDC8 (BioGRID) [PMID 24711643]; CCNF (BioGRID) [PMID 36114006]; CCT3 (BioGRID) [PMID 22939629, 26344197]; CCT8 (BioGRID) [PMID 35831314]; CDC34 (BioGRID) [PMID 29564676]; CDK9 (BioGRID) [PMID 20305087, 27684187]; CFDP1 (HPRD) [PMID 16169070]; CFTR (IntAct/BioGRID) [PMID 26618866, 29924966, 31324722, 36012204]; CHMP4B (BioGRID) [PMID 31586073]; CHMP4C (BioGRID) [PMID 31586073]; CIAPIN1 (BioGRID) [PMID 26344197]; CIT (BioGRID) [PMID 31586073]; CNBP (BioGRID) [PMID 35831314]; COMTD1 (BioGRID) [PMID 33961781]; COQ2 (IntAct/BioGRID) [PMID 29128334]; CREBBP (BIND) [PMID 15616580]; CRY1 (BioGRID) [PMID 25756610].
MARS1 interacts with CRY2 (BioGRID) [PMID 25756610]; CSNK1A1 (BioGRID) [PMID 27684187]; CTSL (BioGRID) [PMID 34709727]; CUL1 (IntAct/BioGRID) [PMID 21145461]; CUL2 (BioGRID) [PMID 35831314]; CUL3 (IntAct/BioGRID) [PMID 21145461, 35563538]; CUL4A (BioGRID) [PMID 32235678]; CUL4B (BioGRID) [PMID 35831314]; CUL7 (BioGRID) [PMID 24711643]; CYLD (BioGRID) [PMID 27591049]; DARS1 (BioGRID/HPRD) [PMID 10913161, 12729910, 22863883, 22939629, 26344197, 35831314]; DCAF4 (BioGRID) [PMID 37689310]; DDRGK1 (BioGRID) [PMID 32807901]; DHX15 (BioGRID) [PMID 35831314]; DLST (IntAct/BioGRID) [PMID 29128334]; DOT1L (BioGRID) [PMID 35850772]; DPP4 (BioGRID) [PMID 34709727]; DPYSL2 (BioGRID) [PMID 35831314]; DUX4 (IntAct/BioGRID) [PMID 26816005]; E2F1 (BIND) [PMID 11799066, 11799067]; E2F4 (BIND) [PMID 11799066, 11799067, 15525513, 15782160]; EEA1 (BioGRID) [PMID 26344197]; EEF1E1 (IntAct/DIP/BioGRID/HPRD) [PMID 12729910, 22863883, 22939629, 24212136, 26344197, 35831314]; EFTUD2 (BioGRID) [PMID 28515276]; EGFR (BioGRID) [PMID 23956138].
MARS1 interacts with EIF2S1 (BioGRID) [PMID 22863883]; ELP3 (BIND) [PMID 15616580]; EMC8 (BioGRID) [PMID 35271311]; EMC9 (BioGRID) [PMID 35271311]; EP300 (BioGRID) [PMID 30110629]; EPRS1 (BioGRID/HPRD) [PMID 10913161, 12729910, 22939629, 26344197, 35831314]; ESR1 (IntAct/BioGRID) [PMID 20348541, 25604459, 31527615]; ESR2 (BioGRID) [PMID 29509190]; FASN (BioGRID) [PMID 35831314]; FBXO25 (BioGRID) [PMID 20473970]; FBXO6 (BioGRID) [PMID 22268729]; FBXW7 (BioGRID) [PMID 29346117]; FLNA (BioGRID) [PMID 35831314]; FLNB (BioGRID) [PMID 35831314]; FLNC (BioGRID) [PMID 35831314]; FLT3 (IntAct/BioGRID) [PMID 35384245]; FN1 (BioGRID) [PMID 19738201]; FOXA1 (BioGRID) [PMID 27926873]; FOXO3 (BIND) [PMID 15084260]; FZR1 (BioGRID) [PMID 33306668]; G3BP1 (BioGRID) [PMID 26777405]; G3BP2 (BioGRID) [PMID 35271311]; GABARAPL2 (IntAct) [PMID 20562859]; GARS1 (BioGRID) [PMID 26344197, 35831314]; GATA2 (IntAct/BioGRID) [PMID 35140242].
MARS1 interacts with GFPT1 (BioGRID) [PMID 26344197]; GIPC1 (IntAct/BioGRID) [PMID 17353931]; GNB2 (BioGRID) [PMID 37689310]; GOLPH3 (BioGRID) [PMID 35831314]; GRWD1 (BioGRID) [PMID 29991511]; GSK3B (BioGRID) [PMID 30711629]; H2BC21 (BioGRID) [PMID 35271311]; H3-3A (BIND) [PMID 15616580]; H3-3B (BIND) [PMID 15616580]; H3-4 (BIND) [PMID 16025112]; H4C1 (BIND) [PMID 15616580]; H4C11 (BIND) [PMID 15616580]; H4C12 (BIND) [PMID 15616580]; H4C13 (BIND) [PMID 15616580]; H4C14 (BIND) [PMID 15616580]; H4C15 (BIND) [PMID 15616580]; H4C16 (BIND) [PMID 15616580]; H4C2 (BIND) [PMID 15616580]; H4C3 (BIND) [PMID 15616580]; H4C4 (BIND) [PMID 15616580]; H4C5 (BIND) [PMID 15616580]; H4C6 (BIND) [PMID 15616580]; H4C8 (BIND) [PMID 15616580]; H4C9 (BIND) [PMID 15616580]; HAPSTR1 (BioGRID) [PMID 35776542].
MARS1 interacts with HARS1 (BioGRID) [PMID 26344197]; HDAC2 (BioGRID) [PMID 30737378]; HDAC5 (BioGRID) [PMID 21081666]; HEXA (BioGRID) [PMID 35831314]; HEXIM1 (BioGRID) [PMID 29845934]; HK2 (BioGRID) [PMID 26344197]; HLA-B (IntAct) [PMID 17353931]; HNRNPL (BioGRID) [PMID 28611215]; HNRNPUL1 (IntAct) [PMID 16169070]; HSP90AA1 (IntAct/HPRD) [PMID 10913161]; HSP90B1 (BioGRID) [PMID 26344197]; HSPA1A (BioGRID) [PMID 35831314]; HSPA1B (BioGRID) [PMID 35831314]; HSPA5 (BioGRID) [PMID 35831314]; HSPA7 (BioGRID) [PMID 35831314]; HSPA9 (BioGRID) [PMID 35831314]; HUWE1 (BioGRID) [PMID 25147182]; IARS1 (BioGRID/HPRD) [PMID 12729910, 22863883, 22939629, 26344197, 33961781, 35831314]; IFI16 (BioGRID) [PMID 31665637]; IKBKG (IntAct) [PMID 14743216]; ILK (IntAct/BioGRID) [PMID 17353931]; ISG15 (BioGRID) [PMID 33024031]; ITFG1 (BioGRID) [PMID 25437307]; ITGA4 (BioGRID) [PMID 22623428]; JUN (BIND/IntAct) [PMID 15546613, 25609649].
MARS1 interacts with KARS1 (IntAct/BioGRID/HPRD) [PMID 12729910, 22939629, 26344197, 28514442, 33961781, 35831314]; KIF23 (BioGRID) [PMID 31586073]; KMT2A (BIND) [PMID 15960974]; LARS1 (IntAct/BioGRID/HPRD) [PMID 10913161, 12729910, 22939629, 26344197, 27684187, 28514442 and 2 more]; LENG1 (BioGRID) [PMID 26472760]; LGALS9 (BioGRID) [PMID 31995728]; LMBR1L (BioGRID) [PMID 31073040]; LNX1 (BioGRID) [PMID 29121065]; MAFK (HPRD) [PMID 9878398]; MAP1LC3A (IntAct) [PMID 20562859]; MAP3K1 (IntAct) [PMID 14743216]; MAP3K3 (IntAct) [PMID 14743216]; MAP4 (BioGRID) [PMID 35831314]; MAPK14 (HPRD) [PMID 9878398]; MAPT (IntAct) [PMID 35063084]; MAT2A (BioGRID) [PMID 35831314]; MAX (BIND) [PMID 12808131]; MCC (IntAct/BioGRID) [PMID 17353931]; MCM2 (BioGRID) [PMID 25963833]; MDM2 (IntAct) [PMID 20195357]; MEN1 (BioGRID) [PMID 35850772]; MIR1-1 (BioGRID) [PMID 28431233]; MIR1-2 (BioGRID) [PMID 28431233]; MIR106A (BioGRID) [PMID 28431233]; MIR106B (BioGRID) [PMID 28431233].
MARS1 interacts with MIR107 (BioGRID) [PMID 28431233]; MIR10B (BioGRID) [PMID 28431233]; MIR122 (BioGRID) [PMID 28431233]; MIR128-1 (BioGRID) [PMID 28431233]; MIR128-2 (BioGRID) [PMID 28431233]; MIR138-1 (BioGRID) [PMID 28431233]; MIR138-2 (BioGRID) [PMID 28431233]; MIR140 (BioGRID) [PMID 28431233]; MIR141 (BioGRID) [PMID 28431233]; MIR143 (BioGRID) [PMID 28431233]; MIR145 (BioGRID) [PMID 28431233]; MIR155 (BioGRID) [PMID 28431233]; MIR15A (BioGRID) [PMID 28431233]; MIR15B (BioGRID) [PMID 28431233]; MIR16-2 (BioGRID) [PMID 28431233]; MIR17 (BioGRID) [PMID 28431233]; MIR18A (BioGRID) [PMID 28431233]; MIR18B (BioGRID) [PMID 28431233]; MIR199A1 (BioGRID) [PMID 28431233]; MIR199A2 (BioGRID) [PMID 28431233]; MIR19A (BioGRID) [PMID 28431233]; MIR19B1 (BioGRID) [PMID 28431233]; MIR19B2 (BioGRID) [PMID 28431233]; MIR200A (BioGRID) [PMID 28431233]; MIR200B (BioGRID) [PMID 28431233].
MARS1 interacts with MIR200C (BioGRID) [PMID 28431233]; MIR205 (BioGRID) [PMID 28431233]; MIR206 (BioGRID) [PMID 28431233]; MIR20A (BioGRID) [PMID 28431233]; MIR20B (BioGRID) [PMID 28431233]; MIR21 (BioGRID) [PMID 28431233]; MIR214 (BioGRID) [PMID 28431233]; MIR221 (BioGRID) [PMID 28431233]; MIR25 (BioGRID) [PMID 28431233]; MIR29A (BioGRID) [PMID 28431233]; MIR29B1 (BioGRID) [PMID 28431233]; MIR29B2 (BioGRID) [PMID 28431233]; MIR29C (BioGRID) [PMID 28431233]; MIR31 (BioGRID) [PMID 28431233]; MIR34A (BioGRID) [PMID 28431233]; MIR34B (BioGRID) [PMID 28431233]; MIR34C (BioGRID) [PMID 28431233]; MIR363 (BioGRID) [PMID 28431233]; MIR429 (BioGRID) [PMID 28431233]; MIR451A (BioGRID) [PMID 28431233]; MIR7-2 (BioGRID) [PMID 28431233]; MIR7-3 (BioGRID) [PMID 28431233]; MIR9-1 (BioGRID) [PMID 28431233]; MIR9-2 (BioGRID) [PMID 28431233]; MIR9-3 (BioGRID) [PMID 28431233].
MARS1 interacts with MIR92A2 (BioGRID) [PMID 28431233]; MIR93 (BioGRID) [PMID 28431233]; MIR98 (BioGRID) [PMID 28431233]; MIRLET7A1 (BioGRID) [PMID 28431233]; MIRLET7A2 (BioGRID) [PMID 28431233]; MIRLET7A3 (BioGRID) [PMID 28431233]; MIRLET7B (BioGRID) [PMID 28431233]; MIRLET7C (BioGRID) [PMID 28431233]; MIRLET7D (BioGRID) [PMID 28431233]; MIRLET7E (BioGRID) [PMID 28431233]; MIRLET7F1 (BioGRID) [PMID 28431233]; MIRLET7F2 (BioGRID) [PMID 28431233]; MIRLET7G (BioGRID) [PMID 28431233]; MIRLET7I (BioGRID) [PMID 28431233]; MOB3C (BioGRID) [PMID 37536630]; MSN (BioGRID) [PMID 35831314]; MYC (BIND/IntAct/BioGRID) [PMID 12808131, 12857727, 17314511, 17353931, 29467282, 36424410]; MYCN (BioGRID) [PMID 35013218]; NAA20 (BioGRID) [PMID 26344197]; NAA40 (BioGRID) [PMID 33916271]; NCAPH (BioGRID) [PMID 35271311]; NCBP2 (IntAct) [PMID 32960270]; NCF1 (IntAct/BioGRID) [PMID 30833792]; NCOR1 (BIND) [PMID 15531890]; NCOR2 (BIND) [PMID 15531890].
MARS1 interacts with NDRG3 (BioGRID) [PMID 35831314]; NFKB2 (IntAct) [PMID 14743216]; NFX1 (BioGRID) [PMID 31059266]; NMT1 (BioGRID) [PMID 26344197]; NPM1 (BioGRID) [PMID 35271311]; NR2C2 (BioGRID) [PMID 30463901]; NTRK1 (BioGRID) [PMID 25921289]; NUDC (BioGRID) [PMID 35831314]; OXER1 (IntAct/BioGRID) [PMID 30021884]; OXSR1 (BioGRID) [PMID 26344197]; P2RY6 (IntAct/BioGRID) [PMID 30833792]; PABPC1 (BioGRID) [PMID 35831314]; PABPC4 (BioGRID) [PMID 35831314]; PDHA1 (IntAct/BioGRID) [PMID 29128334]; PDS5A (BioGRID) [PMID 35831314]; PDZD8 (BioGRID) [PMID 35271311]; PHB1 (BioGRID) [PMID 27025967]; PIH1D1 (BioGRID) [PMID 28515276]; PIN4 (BioGRID) [PMID 26344197]; PITX1 (BIND) [PMID 15960973]; PKN2 (IntAct/BioGRID) [PMID 26496610]; PLEKHA4 (BioGRID) [PMID 31091453]; PLEKHF2 (BioGRID) [PMID 35831314]; PLS3 (BioGRID) [PMID 35831314]; PPM1F (IntAct) [PMID 16169070].
MARS1 interacts with PRC1 (BioGRID) [PMID 31586073]; PRKAB1 (IntAct/BioGRID) [PMID 17353931]; PRKAR1A (BioGRID) [PMID 35831314]; PRKN (BioGRID) [PMID 35256949, 35509820, 35987950]; PRPF19 (BioGRID) [PMID 35831314]; PRPF8 (BioGRID) [PMID 28515276]; PSMA4 (BioGRID) [PMID 35831314]; PSMB5 (BioGRID) [PMID 35831314]; PSMD10 (BioGRID) [PMID 35831314]; PSPC1 (BioGRID) [PMID 35271311]; QARS1 (IntAct/BioGRID/HPRD) [PMID 10913161, 12729910, 22863883, 22939629, 26344197, 28514442 and 2 more]; RACK1 (BioGRID) [PMID 35271311]; RAD18 (BioGRID) [PMID 27377895]; RAF1 (IntAct) [PMID 37045861]; RAN (BioGRID) [PMID 35831314]; RARA (BioGRID) [PMID 35271311]; RARS1 (IntAct/BioGRID/HPRD) [PMID 10913161, 12729910, 22939629, 26344197, 28514442, 33961781 and 1 more]; RB1CC1 (BioGRID) [PMID 34226595]; RBL2 (BIND) [PMID 15525513]; RBM39 (BioGRID) [PMID 28302793]; RBM8A (BioGRID) [PMID 35271311]; RBMX (HPRD) [PMID 10913161]; RCC2 (BioGRID) [PMID 26344197]; RECQL4 (BioGRID) [PMID 29229926]; RELA (IntAct) [PMID 14743216].
MARS1 interacts with RIGI (BioGRID) [PMID 32513696]; RIOK1 (BioGRID) [PMID 21081503]; RMC1 (IntAct/BioGRID) [PMID 33144569]; RNF113A (BioGRID) [PMID 35819319]; RNF2 (BioGRID) [PMID 24457600]; RNF4 (BioGRID) [PMID 29180619]; RPL13 (BioGRID) [PMID 22863883]; RPL27A (BioGRID) [PMID 22863883]; RPL5 (BioGRID) [PMID 35271311]; RPLP0 (BioGRID) [PMID 22863883]; RPS16 (BioGRID) [PMID 35271311]; RPS27 (IntAct/BioGRID) [PMID 21900206]; RUFY1 (BioGRID) [PMID 36282215]; S100A2 (BioGRID) [PMID 35831314]; SCPEP1 (BioGRID) [PMID 35831314]; SDCBP (IntAct/BioGRID) [PMID 26186194, 28514442, 33961781]; SMARCA4 (BIND) [PMID 15616580]; SMARCA5 (BIND) [PMID 15616580]; SMURF1 (BioGRID) [PMID 34662580]; SP1 (BIND) [PMID 15550242]; SPRTN (BioGRID) [PMID 33567341]; SRP9 (BioGRID) [PMID 35271311]; SSRP1 (BIND) [PMID 15616580]; STAT5A (BIND) [PMID 15735688]; STAU1 (BioGRID) [PMID 30948266].
MARS1 interacts with STIP1 (BioGRID) [PMID 33239621]; SUMO2 (BioGRID) [PMID 32786267]; TAF1 (BIND) [PMID 12808131]; TAL1 (IntAct/BioGRID) [PMID 35140242]; TFCP2 (BioGRID) [PMID 31501420]; TFE3 (IntAct) [PMID 17353931]; TIPARP (BioGRID) [PMID 35439318]; TLE2 (BioGRID) [PMID 37689310]; TMEM147 (BioGRID) [PMID 35271311]; TMPO (BioGRID) [PMID 28902428]; TNFRSF10D (IntAct) [PMID 17353931]; TNFSF13B (IntAct/BioGRID) [PMID 30833792]; TNNT1 (IntAct/BioGRID) [PMID 21900206]; TP53 (BIND/BioGRID) [PMID 15735750, 15897882, 16009130, 32807901]; TRAF6 (IntAct) [PMID 17353931]; TRIM33 (BioGRID) [PMID 36261009]; TRIM50 (BioGRID) [PMID 28431233]; TRIM67 (BioGRID) [PMID 36215168]; TRMT6 (BioGRID) [PMID 26344197]; TRMT61A (BioGRID) [PMID 26344197]; TXLNA (BioGRID) [PMID 26344197]; UBA1 (BioGRID) [PMID 35831314]; UBC (BioGRID) [PMID 33141564]; UBQLN2 (BioGRID) [PMID 30442662]; UNC93B1 (IntAct/BioGRID) [PMID 30833792].
MARS1 interacts with USH1C (IntAct/BioGRID) [PMID 30021884]; USP14 (BioGRID) [PMID 30425250]; VARS1 (BioGRID) [PMID 26344197]; VCAM1 (IntAct/BioGRID) [PMID 19738201, 22623428]; VIRMA (BioGRID) [PMID 29507755]; WASF2 (HPRD) [PMID 16169070]; WRAP73 (IntAct) [PMID 17353931]; WWOX (BioGRID) [PMID 30619736]; WWP2 (BioGRID) [PMID 31048545]; XPNPEP1 (BioGRID) [PMID 26344197]; XPO1 (BioGRID) [PMID 35831314]; YAP1 (BioGRID) [PMID 31501420]; ZC3H18 (BioGRID) [PMID 29298432]; ZCCHC17 (BioGRID) [PMID 35271311]; ZNF598 (BioGRID) [PMID 28685749]; ZNF746 (BioGRID) [PMID 25315684]; ZRANB1 (BioGRID) [PMID 35944360].
MARS1 is in a complex with AIMP1 (IntAct/CORUM) [PMID 14681455, 16169847, 19131329, 32644155]; AIMP2 (IntAct/CORUM) [PMID 14681455, 16169847, 19131329, 32644155]; DARS1 (IntAct/CORUM) [PMID 14681455, 16169847, 19131329, 32644155]; EEF1E1 (IntAct/CORUM) [PMID 14681455, 16169847, 19131329, 32644155]; EPRS1 (IntAct/CORUM) [PMID 14681455, 16169847, 19131329, 32644155]; IARS1 (IntAct/CORUM) [PMID 14681455, 16169847, 19131329, 32644155]; KARS1 (IntAct/CORUM) [PMID 14681455, 16169847, 19131329, 32644155]; LARS1 (IntAct/CORUM) [PMID 14681455, 16169847, 19131329, 32644155]; QARS1 (IntAct/CORUM) [PMID 14681455, 16169847, 19131329, 32644155]; RARS1 (IntAct/CORUM) [PMID 14681455, 16169847, 19131329, 32644155].